Set: Coxsackievirus A11 3d
Species: Homo sapiens
Database: Enrichr library Virus-Host PPI P-HIPSTer 2020
Set type: human proteins that interact, or are predicted to interact, with a virus or viral protein
Resource: http://phipster.org/

Genes (32):
- APP (amyloid beta precursor protein)
- ATM (ATM serine/threonine kinase)
- BAG3 (BAG cochaperone 3)
- BRCA1 (BRCA1 DNA repair associated)
- CD8A (CD8 subunit alpha)
- CDK2 (cyclin dependent kinase 2)
- CUL1 (cullin 1)
- CUL3 (cullin 3)
- CYC1 (cytochrome c1)
- EGFR (epidermal growth factor receptor)
- ELAVL1 (ELAV like RNA binding protein 1)
- GRB2 (growth factor receptor bound protein 2)
- GSK3B (glycogen synthase kinase 3 beta)
- HDAC1 (histone deacetylase 1)
- HSPA4 (heat shock protein family A (Hsp70) member 4)
- ICAM1 (intercellular adhesion molecule 1)
- ING2 (inhibitor of growth family member 2)
- MSN (moesin)
- NPM1 (nucleophosmin 1)
- PVR (PVR cell adhesion molecule)
- SESN1 (sestrin 1)
- SFN (stratifin)
- STAT3 (signal transducer and activator of transcription 3)
- TAP2 (transporter 2, ATP binding cassette subfamily B member)
- TP53 (tumor protein p53)
- TRIB3 (tribbles pseudokinase 3)
- UBC (ubiquitin C)
- YWHAB (tyrosine 3-monooxygenase/tryptophan 5-monooxygenase activation protein beta)
- YWHAG (tyrosine 3-monooxygenase/tryptophan 5-monooxygenase activation protein gamma)
- YWHAH (tyrosine 3-monooxygenase/tryptophan 5-monooxygenase activation protein eta)
- YWHAQ (tyrosine 3-monooxygenase/tryptophan 5-monooxygenase activation protein theta)
- YWHAZ (tyrosine 3-monooxygenase/tryptophan 5-monooxygenase activation protein zeta)
